# Warburg micro syndrome 2

Organism: Homo sapiens
Source: Rat Genome Database disease ontology annotations
Evidence codes: IAGP association of genotype and phenotype

A Warburg micro syndrome that has material basis in autosomal recessive inheritance of homozygous or compound heterozygous mutation in the RAB3GAP2 gene on chromosome 1q41.

Genes annotated directly (1):
- RAB3GAP2 (RAB3 GTPase activating non-catalytic protein subunit 2): IAGP from ClinVar; IAGP from OMIM; IAGP from ClinVar PMID:16199547; 4 more

Identifier: DOID:0110717
Synonyms: MICRO SYNDROME 2; WARBM2
Parent terms: is a Warburg micro syndrome
